Organism: Schizosaccharomyces pombe
Source: Gene Ontology annotations
Aspect: molecular function
Evidence codes: EXP inferred from experiment; IBA biological aspect of ancestor; IDA direct assay; IEA electronic annotation; IGI genetic interaction; IMP mutant phenotype; IPI physical interaction; ISO sequence orthology; NAS non-traceable author statement; TAS traceable author statement

Genes annotated directly (29):
- rga2 (putative Rho-type GTPase-activating protein Rga2): enables, IDA (has input rho2) PMID:18793338; IMP (has input rho2) PMID:18793338; IBA; IEA
- tsc1 (Rheb GAP, hamartin Tsc1): enables, NAS (has input rhb1; part of negative regulation of TORC1 signaling)
- gyp3 (GTPase-activating protein Gyp3): enables, TAS (has input ypt2) PMID:40931936; IBA
- rna1 (GTPase-activating protein Rna1): contributes to, IDA (has input spi1) PMID:9504913 | enables, IDA (has input spi1) PMID:10394366; IEA; IBA
- rga7 (Rho-type GTPase-activating protein Rga7): enables, IMP (has input rho2) PMID:18793338; IMP (has input rho2; part of negative regulation of cell integrity MAPK cascade) PMID:20164182; IBA; IEA
- SPOM_SPCC622.14 (GTPase-activating protein): enables, IEA; ISO
- rga6 (Rho-type GTPase-activating protein Rga6): enables, IMP (has input cdc42; part of negative regulation of establishment or maintenance of cell polarity regulating cell shape) PMID:26960792; IMP (has input rho2) PMID:26960792; IDA (has input cdc42) PMID:30279276; IBA; 1 more
- SPOM_SPCC1620.12C (GTPase-activating protein): enables, ISO
- rga4 (Rho-type GTPase-activating protein Rga4): enables, IPI with cdc42 (has input cdc42) PMID:18328707; IDA (has input cdc42) PMID:20164182; IDA (has input rho2) PMID:20164182; IMP (has input cdc42; part of regulation of cell wall organization or biogenesis) PMID:20164182; 5 more
- rga9 (RhoGAP family GTPase-activator protein): enables, IBA; IEA
- cdc16 (two-component GAP Cdc16): contributes to, IDA (has input spg1; part of negative regulation of septation initiation signaling) PMID:9742395
- tsc2 (Rheb GAP, tuberin Tsc2): enables, IMP (has input rhb1; part of negative regulation of TORC1 signaling) PMID:16262791; IEA; IBA
- tif5 (translation initiation factor Tif5): enables, ISO
- rga8 (putatiRho-type GTPase-activating protein Rga8): enables, IMP (has input rho1) PMID:14506270; IBA; IEA
- glo3 (ARF GTPase-activating protein): enables, IEA; ISO
- npr2 (Npr2/3 complex subunit Npr2): contributes to, IMP (happens during cellular response to nitrogen starvation; has input gtr1; part of negative regulation of TORC1 signaling) PMID:29199950; IBA | enables, EXP (happens during cellular response to nitrogen starvation; has input gtr1; occurs in vacuolar membrane; part of negative regulation of autophagy) PMID:33534698
- iml1: enables, IMP (happens during cellular response to nitrogen starvation; has input PR:000050543; part of negative regulation of TORC1 signaling) PMID:29199950; IEA
- npr3 (Npr2/3 complex subunit Npr3): contributes to, IMP (happens during cellular response to nitrogen starvation; has input gtr1; part of negative regulation of TORC1 signaling) PMID:29199950
- tbc1 (tubulin specific chaperone cofactor C Tbc1): enables, ISO
- rga5 (Rho-type GTPase-activating protein Rga5): enables, IDA (has input rho1) PMID:12519200; IBA; IEA
- byr4 (two-component GAP Byr4): contributes to, IDA (has input spg1; part of negative regulation of septation initiation signaling) PMID:9742395; IBA | enables, IEA
- rga10 (Rho-type GTPase-activating protein): enables, IBA; IEA
- bhd1 (folliculin bhd1): contributes to, ISO (has input gtr2); IBA | enables, IEA
- gap1 (GTPase-activating protein Gap1): enables, IGI with ras1 PMID:1883874; EXP (has input ras1; part of positive regulation of mating projection assembly) PMID:24147005; IDA (occurs in mating projection; part of positive regulation of mating projection assembly) PMID:29453312; IBA
- rga3 (Rho-type GTPase-activating protein Rga3): enables, IDA (has input cdc42) PMID:30279276; IBA; IEA
- sbp1 (Ran GTPase-binding protein Sbp1): contributes to, IDA (has input spi1) PMID:9504913
- etd1 (Spg1-binding protein Etd1): enables, EXP (happens during mitotic anaphase B; has input spg1; occurs in cell cortex of cell tip; part of positive regulation of septation initiation signaling) PMID:19736319; IEA
- fnp1 (folliculin complex subunit fnp1): contributes to, ISO (has input gtr2)
- rga1 (Rho-type GTPase-activating protein Rga1): enables, IGI with rho1 (has input rho1) PMID:11737264; IPI with rho1 (has input rho1) PMID:11737264; IEA

Genes annotated directly: enables, IEA; IBA (7):
cnt6, cnt5, ucp3, alp1, SPOM_SPAC18B11.11, SPOM_SPAC824.09C, gyp10

Genes annotated directly: enables, IBA (15):
- gyp1 (GTPase-activating protein Gyp1)
- gyp2 (GTPase-activating protein Gyp2)
- gyp51 (GTPase-activating protein Gyp51)
- gyp7 (GTPase-activating protein Gyp7)
- npg1
- rgs1 (G-protein-signaling regulator Rgs1)
- rng2
- sec2302 (COPII cargo receptor subunit Sec23b)
- sec231 (COPII cargo receptor subunit Sec23a)
- SPOM_SPAC23D3.03C (GTPase-activating protein)
- SPOM_SPAC4G8.04 (GTPase-activating protein)
- SPOM_SPBC1778.09 (GTPase-activating protein)
- SPOM_SPBC215.01 (GTPase-activating protein)
- sro7 (Lgl family protein)
- tbc13 (GTPase-activating protein)

Complexes and other annotated entities (2):
- GTPase-activating BFA1-BUB2 complex: enables, IDA PMID:9742395
- TSC1-TSC2 complex: enables, NAS PMID:12136010

GO term: GTPase activator activity
Binds to and increases the activity of a GTPase, an enzyme that catalyzes the hydrolysis of GTP.
Identifier: GO:0005096
Synonyms: GAP activity
Parent terms: is a enzyme activator activity; is a GTPase regulator activity
